Organism: Homo sapiens
Source: miEAA, miRTarBase mature

microRNAs (39):
hsa-miR-106a-3p, hsa-miR-122-5p, hsa-miR-129-5p, hsa-miR-143-5p, hsa-miR-188-5p, hsa-miR-192-5p, hsa-miR-215-5p, hsa-miR-29a-5p, hsa-miR-3135b, hsa-miR-3149, hsa-miR-3613-3p, hsa-miR-3652, hsa-miR-3680-3p, hsa-miR-373-3p, hsa-miR-411-5p, hsa-miR-4311, hsa-miR-4430, hsa-miR-450b-5p, hsa-miR-4524a-3p, hsa-miR-4524b-3p, hsa-miR-4643, hsa-miR-4695-3p, hsa-miR-4728-3p, hsa-miR-484, hsa-miR-491-3p,
hsa-miR-504-3p, hsa-miR-507, hsa-miR-539-5p, hsa-miR-557, hsa-miR-564, hsa-miR-5693, hsa-miR-5698, hsa-miR-6499-3p, hsa-miR-6787-3p, hsa-miR-6832-5p, hsa-miR-6866-3p, hsa-miR-8075, hsa-miR-8485, hsa-miR-891a-3p

microRNA set: ZNF226
